Organism: Homo sapiens
Source: Enrichr library PFOCR Pathways 2023
Set type: genes read from a pathway figure of a published paper
Resource: https://pfocr.wikipathways.org/

Genes (9):
- AXIN2 (axin 2)
- CD44 (CD44 molecule (IN blood group))
- HDAC1 (histone deacetylase 1)
- JUN (Jun proto-oncogene, AP-1 transcription factor subunit)
- PARP1 (poly(ADP-ribose) polymerase 1)
- PIN1 (peptidylprolyl cis/trans isomerase, NIMA-interacting 1)
- SOX9 (SRY-box transcription factor 9)
- TCF4 (transcription factor 4)
- WIF1 (Wnt inhibitory factor 1)

Gene set: PMC2329845 F2
Study: PMC2329845
